Organism: Danio rerio
Source: Alliance of Genome Resources disease annotations
Evidence codes: IEA electronic annotation

Associated genes (1):
- mutyh (mutY DNA glycosylase): implicated via orthology, IEA based on MUTYH (Hsa)

Disease: familial adenomatous polyposis 2
A familial adenomatous polyposis that has material basis in homozygous or compound heterozygous mutation in the MUTYH gene on chromosome 1p34.
Identifier: DOID:0080410
Synonyms: Colorectal Adenomatous Polyposis, Autosomal Recessive; FAP2; multiple colorectal adenomas, autosomal recessive; mutyh-associated polyposis; MUTYH-related attenuated familial adenomatous polyposis; MUTYH-related attenuated familial polyposis coli
Parent terms: is a familial adenomatous polyposis; is a autosomal recessive disease
